Organism: Homo sapiens
Source: Harmonizome dataset GWAS Catalog SNP-Phenotype Associations
Set type: phenotype
Association: gene-phenotype associations by manual GWAS curation
Measurement: genetic association by data aggregation from genome-wide association and other genetic association studies

Genes (15):
- TERT (telomerase reverse transcriptase)
- HYKK (hydroxylysine kinase)
- TP63 (tumor protein p63)
- VTI1A (vesicle transport through interaction with t-SNAREs 1A)
- CHRNA3 (cholinergic receptor nicotinic alpha 3 subunit)
- CHEK2 (checkpoint kinase 2)
- MTMR3 (myotubularin related protein 3)
- CLPTM1L (CLPTM1 like)
- RAD52 (RAD52 DNA repair protein)
- TGM5 (transglutaminase 5)
- ACTA2 (actin alpha 2, smooth muscle)
- RBMS3 (RNA binding motif single stranded interacting protein 3)
- GPC5 (glypican 5)
- BPTF (bromodomain PHD finger transcription factor)
- IL1RAP (interleukin 1 receptor accessory protein)

Gene list: Lung cancer
A respiratory system cancer that is located_in the lung. (Human Disease Ontology, DOID_1324)
Link: https://www.ebi.ac.uk/gwas/search?query=Lung cancer
